# anterograde axonal transport

Organism: Homo sapiens
Source: Gene Ontology annotations
Aspect: biological process
Evidence codes: IBA biological aspect of ancestor; IDA direct assay; IEA electronic annotation; IMP mutant phenotype; ISS sequence or structural similarity; TAS traceable author statement

The directed movement of organelles or molecules along microtubules from the cell body toward the cell periphery in nerve cell axons.

Genes annotated directly (13):
- ARL8A (ARF like GTPase 8A): involved in, IBA; IEA
- ARL8B (ARF like GTPase 8B): involved in, IBA; IEA
- DTNBP1 (dystrobrevin binding protein 1): involved in, ISS
- KIF1A (kinesin family member 1A): involved in, TAS PMID:7539720
- KIF21A (kinesin family member 21A): involved in, IEA
- KIF3A (kinesin family member 3A): involved in, IBA
- KIF3B (kinesin family member 3B): involved in, TAS PMID:7559760
- KIF4A (kinesin family member 4A): involved in, TAS PMID:7929562
- MGARP (mitochondria localized glutamic acid rich protein): involved in, IEA; ISS
- NEFL (neurofilament light chain): involved in, IMP PMID:15857389
- RAB21 (RAB21, member RAS oncogene family): involved in, IDA (occurs in hippocampal formation) PMID:22705394; IMP (occurs in hippocampal formation) PMID:22705394; IEA
- SOD1 (superoxide dismutase 1): involved in, IEA; ISS PMID:20510358
- SPAST (spastin): involved in, ISS

Genes annotated directly: involved in, ISS; IEA (15):
AP3B1, AP3B2, AP3D1, AP3M1, AP3M2, AP3S1, AP3S2, BLOC1S1, BLOC1S2, BLOC1S3, BLOC1S4, BLOC1S5, BLOC1S6, HAP1, SNAPIN

Further genes annotated to more specific terms (14):
DLG2, KIF5C, SYBU, KIF1B, TRIM46, NETO1, KIF5A, MAP1A, HSPB1, MAPK8IP3, KIF5B, RAB27B, KIFC2, KIF1C

Identifier: GO:0008089
Synonyms: anterograde axon cargo transport
Parent terms: is a axonal transport
Child terms with annotated genes: anterograde synaptic vesicle transport (17); anterograde axonal transport of mitochondrion (4); anterograde axonal protein transport (9); anterograde neuronal dense core vesicle transport (4)
